# monitors

Organism: Homo sapiens
Source: Harmonizome dataset GeneRIF Biological Term Annotations
Set type: biological term
Association: gene-biological term associations from literature-supported statements describing functions of genes
Measurement: association by literature curation

Genes (20):
GNL3 PSD CFTR MIR185 SHH BUB1 MTOR TK1 ARF1 HCN1 AURKB HSPA1A WTIP DNAJC5 BUB1B TP53 MDM2 CANX ARF6 HSP90AA1
